Organism: Homo sapiens
Source: MSigDB 2026.2.Hs, GO molecular function

Members (8):
- AK1 (adenylate kinase 1)
- AK9 (adenylate kinase 9)
- AK2 (adenylate kinase 2)
- AK5 (adenylate kinase 5)
- AK4 (adenylate kinase 4)
- AK7 (adenylate kinase 7)
- AK6 (adenylate kinase 6)
- AK8 (adenylate kinase 8)

Gene set: GOMF_AMP_KINASE_ACTIVITY
AMP kinase activity
Exact source: GO:0004017
